GO term: phospholamban complex
Species: Gallus gallus
Database: Gene Ontology annotations
Description: A protein complex found as a homopentamer of the phospholamban (PLN) protein in the sarcoplasmic reticulum (SR) membrane of cardiomyocytes. Cardiac PLN is a main determinant of muscle contraction and relaxation, by regulating intracellular calcium levels.
Identifier: GO:1990629
Synonyms: cardiac phospholamban complex
Parent terms: is a membrane protein complex; is a endoplasmic reticulum protein-containing complex; part of sarcoplasmic reticulum membrane
Aspect: cellular component
Evidence codes: IEA electronic annotation

Genes annotated directly (1):
- PLN (phospholamban): part of, IEA
